RELA haploinsufficiency-associated inflammatory disease
Homo sapiens, Orphanet rare diseases and associated genes

A rare non-severe combined immunodeficiency characterized by TNF-dependent chronic mucocutaneous ulcerations and inflammatory bowel disease presenting during the first years of life. Ulcerations occur primarily in the oral, gastrointestinal, and vaginal mucosa.

Identifier: ORPHA:596759
Parent terms: is a Rare immune disease with inflammatory bowel disease; is a Genetic immune deficiency with skin involvement; is a Non-severe combined immunodeficiency; is a Immune deficiency with skin involvement; is a Unclassified autoinflammatory syndrome

Associated genes (1):
- RELA (RELA proto-oncogene, NF-kB subunit): disease-causing germline mutation(s), PMID:32969189 PMID:28600438
